Leukemia_Chiaretti05_16genes
Homo sapiens, GeneSigDB

Table 4. Kinase genes with high-level gene expression in samples without known molecular rearrangements and other subsets of pre—B-ALL Abbreviation: NEG  without known molecular rearrangements; B-ALL  B-lineage ALL

Tissue: Leukemia
Study organism: Human
Platform: affy_HG-U95Av2
Source paper: PMID 16243790, Table41

Genes (15):
ARAF, AXL, CLK3, CSK, DDR1, DYRK1A, EFNA3, MAP2K1, MAP3K11, NTRK3, OXSR1, PRKACA, PRKCB, RAF1, ROCK1
